Set: MP_INCREASED_MITOCHONDRIAL_FISSION
Species: Mus musculus
Database: MSigDB 2026.2.Mm, Mammalian Phenotype Ontology
Description: increase in the expansion rate of the cellular organelles responsible for energy production by division
Exact source: MP:0006038

Members (6):
Adck2 Gfm1 Gt(ROSA)26Sor Lbr mt-Nd6 Vcp
